microRNA set: SLC25A20
Species: Homo sapiens
Database: miEAA, miRTarBase mature

microRNAs (5):
hsa-miR-3156-5p, hsa-miR-3658, hsa-miR-500a-5p, hsa-miR-501-5p, hsa-miR-7856-5p
